# 20179162-Table2b

Organism: Homo sapiens
Source: Enrichr library GeneSigDB
Set type: gene signatures transcribed from tables of published papers
Resource: https://pubmed.ncbi.nlm.nih.gov/22110038/

Genes (10):
- CD44 (CD44 molecule (IN blood group))
- CYB5A (cytochrome b5 type A)
- ENO1 (enolase 1)
- HLA-G (major histocompatibility complex, class I, G)
- LGALS1 (galectin 1)
- RP3-477M7.2
- RRM1 (ribonucleotide reductase catalytic subunit M1)
- S100A10 (S100 calcium binding protein A10)
- SLC39A6 (solute carrier family 39 member 6)
- TOX3 (TOX high mobility group box family member 3)

Study: PMID:20179162
